enteric smooth muscle cell differentiation (GO:0035645)
Mus musculus, miEAA, GO Annotations indirect mature

microRNAs (4):
mmu-miR-15a-5p, mmu-miR-181a-5p, mmu-miR-301b-3p, mmu-miR-362-5p
